ubiquitin ligase complex
Candida tropicalis MYA-3404, Gene Ontology annotations

A protein complex that includes a ubiquitin-protein ligase and enables ubiquitin protein ligase activity. The complex also contains other proteins that may confer substrate specificity on the complex.

Identifier: GO:0000151
Parent terms: is a intracellular protein-containing complex; is a transferase complex
Child terms with annotated genes: nuclear ubiquitin ligase complex (5); cullin-RING ubiquitin ligase complex (10)
Aspect: cellular component
Evidence codes: IEA electronic annotation

Genes annotated directly: part of, IEA (4):
- CTRG_05612 (E3 ubiquitin-protein ligase)
- CTRG_02341 (ubiquitin-ubiquitin ligase)
- CTRG_05101 (uncharacterized protein)
- CTRG_03893 (uncharacterized protein)

Further genes annotated to more specific terms (10):
APC1, CDC23, CDC4, CDC53, CTRG_00743, CTRG_01046, CTRG_02816, CTRG_05682, RTT101, TIP120
